inner CP in midinferior temporal cortex
Homo sapiens, Harmonizome dataset Allen Brain Atlas Prenatal Human Brain Tissue Gene Expression Profiles

Set type: tissue
Association: gene-tissue associations by differential expression of gene across tissues
Measurement: gene expression by microarray

High expression (534):
TESPA1, SLCO1B1, MANSC1, LOC284600, TESK2, ZNF319, C9orf57, CLEC4D, RHNO1, OTOR, ZNF341, NRAP, RNF215, LOC100130071, JAML, TREH, FAM184B, SLC26A8, DNAJB3P, SH3GLB2, PYGO2, COQ8A, CTAGE1, SLC25A17, BTBD16,
OR2Z1, TRIM40, MRPS6, LINC01588, ARHGAP15, CAV2, LINC02914, OVCH1, NUDT10, TTLL2, CNTN3, TBC1D4, EXOC3L4, FDCSP, SPANXN2, ZNF706, FIMP1, TNFAIP2, LRRC2, TAF1L, BAX, MACROD1, HOXD12, ECH1, GSTA4,
GAS6, ELMOD3, PRSS16, OR1F1, DRC12, TRIM65, STC2, SYBU, ZFYVE9, MIA2, CAV3, IFT52, GPRIN3, ACKR1, NFATC4, CRLF1, SLC10A2, TULP2, FAM241A, SSU72P1, PTPN1, TRIM54, LINC01116, ST6GAL2, TXNDC2,
PLPPR2, C11orf40, RBMXL2, GATA5, UBQLNL, SPTAN1, ID2, MIA3, HEATR5B, CCKBR, FAM95C, ASCC2, LINC00313, CNTNAP3, CHP1, OR10AD1, ANKRD18DP, ZDHHC18, MPP4, CYP4A11, SH2D4B, ABI2, RASL11B, SCGB1D4, PCDHGA9,
JPH1, OR1A2, DYNC1I1, CABYR, LRRTM4, SPMIP9, PRDM10-DT, JCHAIN, CCDC124, PLXND1, TARM1, CORO1A, TUBBP6, BHMT, ZBP1, NXPE1, GTF2H4, SYT13, KCNA10, UBTF, NCOA6, LOC79160, ARFGEF3, SSBP3, TDG,
OTUD4, OR6X1, TMEM54, NAA11, TGFB2, CNTNAP3P2, TMEM131, AHRR, CT47A3, SYNGR2, FADS3, NLRP11, CLDN25, LRFN3, TSC2, STEEP1, POMK, CTNND2, LPAL2, DPYSL5, APCDD1L, AKT3, FOXP1, POTEI, ZNF710,
TRIM77, GPRIN1, BEAN1, SMPDL3A, CYP27C1, POLL, SMCO2, MET, CEP15, CDX1, RAD52, CLDND2, ERICH6, RNF32-DT, PTH2, TRPC4, CA7, USP9Y, ARF3, BRD8, ANKMY2, HOXD13, NOVA2, ZNF746, SLC2A14,
ANLN, LOC414300, SLBP, ERVMER34-1, ROGDI, TFCP2, SUOX, GRXCR1, CKAP5, DUSP23, MRTFA, PRKACG, P2RX5, APBB1, TNPO2, GAS7, TNKS2, MED27, GPR160, INE1, ZNF385B, OR51D1, NT5DC2, RBM45, C1orf87,
LOC642661, TPPP, IHO1, ZNF471, MLF2, C12orf42, R3HDM1, DMP1, DPF1, PCDH19, ZNF497, RPP38-DT, NEUROD6, NELL2, LINC01096, OR10W1, AGPAT4, CRACDL, KIAA1549L, CHMP6, CAPZA3, TNNT2, OR9G1, MOSMO, CHD5,
YPEL3, TPM3, CFL1P1, TPM3P9, CLEC11A, COL9A3, USP46, MAN2B2, STC1, OR51T1, CXCL5, SPRYD3, HIRA, BORCS6, VHL, LRRC61, P2RX3, BRPF3, TRIM7, RPAP1, LINC01106, SYT5, CFL1, TIGD2, CABIN1,
POLR3A, KERA, BHLHE40, NPR1, TMEM171, VMA22, CXCR3, LRRC55, EFHB, C11orf68, ZNF827, CRIP2, OSTN, PLBD2, DDX41, CUL3, ADAM32, SHISA2, PIK3R1, FAM135A, BLVRA, CDC42SE2, CLCN6, LOC171391, PTPN13,
OPN1SW, PABPC1, HMSD, SNX32, ADAMTS17, GRM1, GPM6A, GBA2, ZNF711, VIT, PDAP1, TADA3, POLR3GL, PIP4K2A, EXOC6, SLC16A2, ZBTB38, ABHD2, SLC4A1AP, LOC645181, KIF21B, KAT14, SEC24D, PRKACB, CCZ1B,
CES5A, TUBB, MYO16, ENOPH1, IL17RD, LOC387820, DENND1A, CLIC6, NSG2, BCL7B, TMEM59L, WDR55, MYOM2, FABP7, PTPRA, TSPO, XRCC3, TMEM102, MYL9, SNX7, INPP4A, RXFP1, COL6A5, NMRAL1, BATF3,
MOCS3, PDS5A, CAV1, PTPRK, TUBA1C, DNAJC6, TIGD7, PTPA, SNX27, RTBDN, ANKS1B, EBAG9, LOC728637, SERHL, MAPK3, DCLK1, ARHGAP32, LCE2B, SSBP2, GSTA1, AGRN, ADISSP, SLC6A15, TRIM16L, CAB39L,
CNPPD1, TMCC3, CYTIP, CLPS, CCZ1, RAP2B, SCAPER, MAP4K3, BCAS3, RAB3A, TAS2R14, STKLD1, LINC00421, RASGEF1A, COL7A1, CYP1A1, PIK3C2G, ADI1, IQCJ, PATL2, TBCD, INO80E, C8orf44, CNOT11, SLC30A3,
RAVER1, KIF16B, HMG20A, PPFIBP1, LYPLA2P1, GLDC, ZNF619, LMX1B, SPTBN1, CAMK1, ZNF365, CEP250, ATP2A2, PLXNA4, CDHR3, H2BW2, DOHH, SPTBN4, QSOX1, MAGEH1, PNMA2, POLD2, NEURL1B, NUDT11, TBCB,
STK31, PCSK9, CAPNS2, RTN1, PIP4K2B, AXIN2, LILRA4, PIK3C2B, USP2, DCN, WWC1, OR5K1, SELENOS, ANKRD20A5P, NPY1R, PIGQ, SMCO3, TMEM278, IPCEF1, FILIP1, GRB2, AGAP2, YWHAZ, DRC5, PPIAL4G,
ADD2, ZNF697, CLIP2, KLHL9, NPB, CXXC4, MSANTD2, IARS1, DYRK3, DLC1, XYLT1, HOXB13, TET2, LGALS8, KLHDC3, PAX8, HMGCLL1, THOC7, SPPL3, RCOR1, SMARCA1, POLE4, MED13L, RAB3C, TUBB4A,
FAM219B, SMS, RHOV, KRT9, NEGR1, GDI1, SPDYE2B, PHYHIP, TRIM67, KIF3C, ZNF731P, ARHGAP5-AS1, ABI3BP, TMSB4X, BNC1, C9orf40, ZMIZ2, PTP4A1, CHL1, KDM4D, EPHX4, TAS1R1, ANK2, ARPC3P3, NRAS,
ERI3, CLMN, CSF1, CNBD2, CADM3, THRB, CFAP157, KDM1B, PCDHGB3, ZC2HC1A, TOP3A, PIP5K1C, SPATA18, PCED1B, GPR21, NFKBIE, KCNN1, COL24A1, POSTN, LEMD3, TMED9, MYO9A, AP2S1, CXADRP3, BLOC1S3,
AGO4, ERICH3, UFM1, PSD3, SRD5A2, TRIO, UPRT, SGPP1, RBMXL3, MGAT2, ZBTB18, NIPA1, FERMT2, AGAP3, OR10J5, RND1, TSKS, FMNL1, LSM14B, ZNRF1, FHIP1B, ADM5, SLC38A7, RWDD3, ZFYVE19,
GABRA4, RAPGEF2, ZNF425, MAP7D1, DPYSL3, DCAF12L1, TUBA3D, NPHS1, TULP4

Low expression (801):
SLC35D1 AGRP CCNY CT45A6 CMKLR2 APOC2 GARRE1 ARHGEF35 COQ5 PHKG1 UCMA COL28A1 CYP27A1 LILRP2 MYOC PYGM LCP2 HAMP RXRG IRF6 LILRA1 VIPR2 HLA-G CDH5 CHAD
TRIM49B CTNNA3 SFTA3 IKZF1 SPOPL TRIP10 ARID5A FLNC DENND1C MCC MYL5 SLC35F4 ITGB4 HTR1F SPINK6 GRAP LY75 AIFM3 MMP25 PPP1R3G ACSM5 UAP1L1 SPN KLF9 IL18
EGLN3 SPRR1B JUN SLC39A12 AHCYL1 ARHGAP30 ARAP1 CTSS SOCS1 NLRC4 NCF1 S100A7 PTPRJ PCDHGC3 MSR1 TNRC6A IDO1 TCF7L1 DPEP3 ACADVL LINC00593 TMEM119 PCDH12 CCDC25 KDSR
PGC VAV1 WNT10A GPA33 FAM215A LMO2 ITGA5 SOD3 MDFI ASS1 DTX3L BMPER ITGA11 SLC15A2 LGALS16 PEAR1 FRMD7 MTAP ZNF812P CIITA FERMT3 NWD1 VSX1 DAPP1 C4A
MARCHF10 PXN FOXF2 GJB6 GSTM2P1 CYP4V2 HCK MYOT KLF4 NANOGP1 AQP7P1 LCK OR12D3 CHRM4 SPTBN5 IL15RA FLJ42393 AQP6 FGF1 ARHGAP18 TIGD4 HLA-F CASP8 GPR65 MAGEA1
SPANXD GZMK LCN1 CD300LF CYP4F11 YIPF7 ING3 MAP3K8 REXO1 HTR3C ANXA1 SERPINA5 DCAF8L2 B3GALNT2 RBMS2 APOBEC3B ARHGEF16 SLC40A1 ERMN ELMOD2 HLA-J S100A8 TRIM29 OAS3 OR13H1
BPIFA1 MGAT5 CYYR1 ALX1 SULT1C4 C5orf46 ADM TLCD2 IL17REL AK2 IGFBP1 LAIR2 SCGB1D1 UCP2 MIR4435-2HG VPREB3 FLJ13224 HBE1 SPATA12 HLA-C AQP5 LGALS2 STING1 GCH1 GGT5
SIT1 MMP2 FLJ13744 ZNF260 ST6GALNAC2 SPRR4 GLTP ADAM17 MR1 TEAD1 PCDHGB5 LOC284412 TEX19 NFKB1 LOC401021 CYP2S1 HLA-B GSDMD LOC440084 NCMAP GNG12 TRAPPC3L GNRH1 OR51M1 CATSPERE
MGC16275 SCGB1D2 CYP3A4 IFIT3 LPIN3 MFRP KCNV2 PGM3 MADCAM1 MROH3P GAPT COL4A1 EPSTI1 PLAAT4 PRSS47P PCDHGA5 SCIMP C1orf210 POU2F2 POPDC3 MAP7D3 DAAM2 GABRP COL6A1 BCAS1
SNX8 AFAP1L1 PLEKHF2 APOBEC3D ZNF474 ANXA2P1 IKBKE OGDH P2RX7 ITGAX RTKN YES1 TRIM64B ITM2A SLC49A3 SERPINA4 LOC100130264 KIR2DS4 HR HIC1 CFL2 HLA-H SLC12A8 TMEM129 ADA
LPO TMPRSS9 FLI1 DEFB130A CDHR1 RETNLB HBM ABCA13 TGFBI EVA1B GNA15 CD40 POLR2M HBG2 CYP11A1 TGFB1 CLEC18B LPAR6 TNFRSF1A TBXAS1 NLRP1 LRRIQ4 GOLPH3L URI1 ITIH6
RAB37 MSGN1 CD33 ASXL2 HSDL2 TDRD1 MYO3A GM2A TEKT4 ZAP70 GAL3ST2 UBA7 NKX6-2 C3AR1 ALOX5 COL5A2 TMCO4 GPR3 SSH1 IL12RB1 VAMP8 HAVCR2 SLC38A11 OR4A16 TRIM38
TIMM50 IFI35 CLGN NES MMP1 SLC2A1 FHAD1 HERC2P4 ZBTB7B ACER1 OR51G1 HCG27 UPK2 GMPR FN1 PRSS33 TMEM174 PNLIPRP2 GPR4 HCLS1 CYTOR SPANXB1 TIPE3 RGR ZNF423
DDO TNIP2 LONRF3 NEXN-AS1 LEF1 NKD1 CX3CR1 SUMF2 PLEKHB1 LINC00921 ITIH5 PKD1 OR5L2 PSMB8 CNN3 ACY3 PTPRQ GNA12 DBT DENND5A ESR1 CD84 APCDD1 C11orf16 NAALADL1
IFNA1 PTGIR GRIN2C ZNF114 KLK9 MYO3B CCRL2 ACOXL ADH1C PRSS50 AGTR1 SLC6A12 AVPR1A RHBG RFX5 CIMIP2B SGCA PREX2 OR51E1 TMEM92 MFSD1 ABCA1 SPDYE2 TRIM5 RIPK3
SLC46A2 NHLH2 WWC3 NDNF GAB4 MRPL45P2 RNF141 LOC645166 SERPINB1 C1QTNF9 FAS FOXA1 LHFPL1 LOC100130507 ZNF833P OR9Q2 PMEPA1 RASD1 PRCP ITGB1BP2 PREX1 SLC14A1 CYP17A1 CLDND1 GPR107
PLD2 GSX2 APOBEC3G TMEM154 IL4 FAM167A-AS1 NANP WDFY3-AS2 CD2AP CFAP210 FGFRL1 DSC1 IL12A TNFRSF19 HSD17B6 DGKG NHERF4 FHOD1 SULT1C3 OLFML3 SULT1C2 RPL23AP64 EVC INPP5D OR2T6
FKBP14 DLX6 UTRN TPCN1 BTN1A1 LILRB2 ADGRE2 LRRC25 SAA1 NAT1 FBXO40 OAS1 CDKN2A KLF16 S100A2 AHSA2P C8orf74 SMAGP HSD11B2 PRRX1 FLJ38576 TMC4 SRPX2 MS4A7 KLK13
PIP DRAM1 IL33 KCNK5 PLXNB3 UACA SMPDL3B CMTM6 HLA-E TMC8 PRRG2 KMT2D LGALS13 OLR1 PLS1 C5orf58 PON1 SELP PKDREJ SWI5 TAFA5 RDH16 PRAM1 USP29 FCGR3B
SLC39A8 CDK15 HMBOX1 C1QTNF9B KRT16P2 SYDE1 TP73 LINC01233 LGALS9 FCGR3A BTC HPGDS PRR23A IL21R TMEM204 MRC2 LINC00954 LINC00473 VSIR OTX2 ZP1 NOD1 PTAFR OPN1LW GHRH
FOS DUSP16 ADAMTS13 TAL1 COPZ2 SLCO2B1 HMOX1 ZBTB20 UNC93B5 LYL1 KLHL30 CSF2RA COL10A1 FYB1 CXCL16 ITGA2B FBXL9P ERN2 TBC1D2 UHRF1 CAMP ZBTB1 CLEC7A LCN9 FPR2
CFAP68 RIN2 NOSTRIN CD180 LAT2 MAP4K1 MYH8 ZNF469 HMCN1 GPER1 IQUB B3GNT9 PNLDC1 IKZF2 CES3 LOC780529 PARP12 POPDC1 P2RX6P MINDY1 TRPC2 HSD11B1 SLC25A37 MGST2 KRT72
ID1 CTDSP1 IRF2 SCARA3 APLNR ETAA1 NPS LMOD1 RELL1 HLA-A KLK4 DCLK2 NOBOX DNAJC3 PRKD3 ZEB1 ROPN1B AKAP12 MS4A4A DNAAF1 ZNF157 ABCB1 MUC12 F2RL2 LTC4S
SYAP1 CDK2AP1 SRC LOC442572 DNAJC22 OR2A12 ADAMTSL4-AS1 RASGRP3 MEOX1 SAMSN1 LINC01549 SLC25A48 CKAP2 NCAM1 HRC LIPT2 PLA2G4A C1orf54 CXCL8 HORMAD2 DNAI2 PLCD1 SLC38A3 HSD17B14 SIX3
GDF2 RTP3 FOXJ1 HPR LGALS3BP CCND1 GSTM5 CST5 SELENOK KDELR2 FNDC3A SLC7A7 RWDD1 FAM162A ELMO3 UNC5B GRAMD2B CCDC80 GSTM2 LOC730183 RAB13 CDC14C DOCK6 ANGPTL2 LINC00839
POC1B FCGRT CREBL2 ANGPTL7 KLK10 SLC7A11 CFB GAB3 EVI2B KRT14 FSTL1 ELF1 SOAT2 PLCG2 EAF2 HBB FAM177B MLXIPL CTSK CD27 SLC52A3 KRT24 TGFB3 TMEM217 PIK3C2A
MLKL HAPLN3 GVINP1 SLC27A1 LOC100131294 TNFSF10 IL6R C5AR1 SEPHS1 SERPINB4 KCNQ1 MS4A14 REEP3 APOH PASD1 BTN3A2 MAPKAPK3 TYMP TLX1 MYADML OCLN TRIM56 TAS2R50 TBX21 DENND2D
SH3TC1 NKG7 PLEK ACOT13 POU2AF1 GFAP SLC7A1 LOC100272217 FOXL1 SLC44A3 FCER1A RANBP3L CADM2 SLC9A4 CCDC88B PLD4 P2RY8 GINM1 DLL1 PAMR1 GLB1L2 TREM2 NFKB2 LINC03042 ADORA2A
SCLT1 SS18 CMAHP IQCF2 HLA-K BEX3 LINC00977 MT1A VWF LY96 OR13C4 LPIN1 DEXI LOC728819 ZAR1 UGT8 PEX19 STRIP2 SERPINF2 PLXDC2 APEX2 ECT2L DPEP2 LPP MYO1H
INAVA ECI2 NTN3 CHIA OR8A1 UNC13B TSPEAR CARD9 HEPACAM SPRYD4 RIN3 TDRG1 EHMT1 ANXA9 WFDC3 AHSP SPP1 PPY LOC100128816 LOC401176 UBN2 CLEC4A NTPCR ENTPD1 DPY19L3
TMEM79 TPGS2 PLA2G5 EPB42 ZNF112 EPAS1 PDCL3P4 CPA6 GPR34 OR5K4 CYTL1 MAFIP HHIP H1-7 HKDC1 VEGFA ZNF503-AS1 ANO1 LST1 OR51S1 EEA1 STK3 IGSF6 CALML4 UBL4B
STOML3 KIFC2 SLFN14 LY86 GZMB PALLD RHOBTB3 NMNAT3 GIPC2 NXT2 PROCR RGS10 TMEM235 OTUD7B AOPEP TH ADAM10 VAMP5 TEX35 CDH19 NOP9 IQSEC1 SLC1A2 FLJ33534 CPED1
CASP4
